Organism: Homo sapiens
Source: Gene Ontology annotations
Aspect: biological process
Evidence codes: IDA direct assay; IMP mutant phenotype

Genes annotated directly (3):
- ACD (ACD shelterin complex subunit and telomerase recruitment factor): involved in, IMP PMID:16880378
- POT1 (protection of telomeres 1): involved in, IDA PMID:16043710
- TINF2 (TERF1 interacting nuclear factor 2): involved in, IMP PMID:16880378

Further genes annotated to more specific terms (1):
WRAP53

GO term: telomere assembly
A cellular process that results in the aggregation, arrangement and bonding together of a set of components to form a telomere at a non-telomeric double-stranded DNA end. A telomere is a terminal region of a linear chromosome that includes telomeric DNA repeats and associated proteins.
Identifier: GO:0032202
Synonyms: telomere formation
Parent terms: is a cellular component assembly; is a telomere organization
Child terms with annotated genes: telomere formation via telomerase (1)
